# DB HAEMATOPOIETIC AND LYMPHOID TISSUE

Organism: Homo sapiens
Source: Enrichr library Cancer Cell Line Encyclopedia
Set type: genes highly expressed in a cancer cell line relative to other lines
Resource: https://portals.broadinstitute.org/ccle/home

Genes (356):
CDRT15L2, LRCH3, MIR29C, CD84, LOC387723, PSMA8, XK, BICDL1, AMPD3, ZNF345, GRIN2A, IKZF3, ZNF653, TNFSF8, MRAP2, RASGRP3, NUP210P1, SIGLEC10, POU2F2, CD79A, LZTS1, H4C4, CAPSL, SIGLEC5, MMP11,
FLJ41484, BTBD9, MTURN, TTN, IQCF4P, LOC100505536, SLC25A27, PRDM9, GPR75, IL23R, BEST4, TRIM42, AKAIN1, CD79B, PMS2P1, F13A1, KCNJ12, MARCHF1, WDTC1, AMELY, RGS9, TMEM71, L3MBTL1, NUDT9P1, TMEM132B,
MILR1, ANKRD26, SSTR2, CD52, SCN10A, FLJ13224, MAPK10, GATD1-DT, FAM167A-AS1, RGS7, EVX1, LOC100505960, IL10RA, KCNK12, RELL2, TTTY10, LOC100505905, LOC100505622, LOC100507235, CDKL5, FBXO10, FUT2BP, ARHGAP44, LINC00347, LY86,
MAU2, CHL1-AS2, TLR10, LOC100130458, LOC100128239, VPREB3, LOC100507594, CD226, CYP2C8, IKZF1, ASIC5, ACTN3, LOC286184, FCRL1, VAMP1, ZNF546, SIRT6, LOC100505572, ZPBP2, SS18, ZNF81, LOC100506409, ANKRD34A, FLJ21369, LOC100507024,
GPR88, USHBP1, SERPINA9, RNGTT, AFF2, TIGIT, SLC15A3, TLR9, FLJ38379, CD247, ELOVL2, CRTAM, TESPA1, HOXD12, TMEM145, CCDC141, PSMD9, LOC100506105, LOC285401, CD5L, FANCB, SLC4A9, SLAMF6, EBLN3P, ESR2,
TCL6, KLHL14, N4BP3, ALOX5, CRYM, NLRC4, TEX14, SLC6A16, SLA, C4orf54, SPI1, KLHL1, ALLC, KCNMB4, LOC100507006, PAPOLB, RSPH14, DYNLT2, COMMD6, BMP3, GDPD5, BBOX1, NUDT17, TIGD6, KLHL4,
SH3TC1, SCARNA2, FLJ32790, MYH11, UMODL1, LOC100507228, RGS18, IFNA6, USP2, EML6, RGS8, CEND1, ZNF626, ZFAND4, LOC286149, LINC00299, MS4A1, LOC100505683, CARMIL3, ERC2, GCNT7, ANKRD44, KRTAP9-9, LOC155060, ATF7IP2,
TEX56P, IRF8, FCRLA, TXLNB, CAMP, TSSK4, ZNF479, PPP1R12C, LOC100129961, CACTIN, S100Z, CNR1, IGLV6-57, CSKMT, LOC100652917, ABCA9, LOC151658, RAX, ANKRD36BP2, HLA-DOB, GJA10, CD37, BCL6, LRRC74A, NAPSB,
GGA2, NLRC3, FAM81A, LRRTM4, PKHD1L1, TNFRSF13C, PRR19, SIT1, ARHGAP25, DRC10, MED26, BMP7, RGCC, PPM1A, LOC100507111, LOC643201, GNAZ, TCL1B, KLHL10, LOC283663, MAP3K20-AS1, NCKAP1L, RAD51B, DNAJB8-AS1, LOC100506259,
MIXL1, LOC100505657, TESK2, MARCHF8, IGLV7-43, OMD, GPLD1, SH2B2, LOC100507603, LOC100507616, LOC150568, STAP1, CBL, GCSAM, LSM6, IKZF5, SOBP, ERC2-IT1, SRD5A2, BTLA, CCDC152, ZNF835, LOC100506258, MGARP, FCRL3,
PXDNL, CD27, TAF4B, AKAP4, MAP4K1, MFHAS1, CD72, RGS13, SNX29, JAML, BACH2, NLRP11, KLF12, LINC00305, DDN, CES5A, CROCC, CCDC171, LOC100506003, CBLN3, PWRN2, ENPP3, MYO9A, LINC00487, MAP2K5,
MGAT3, ASXL3, ELL, ABCA6, SRRM5, GRHPR, CYP39A1, LOC100507330, GNA13, FCRL2, POU5F2, RASAL1, BLK, LOC100507449, LGALS14, FCGR2B, LOC100147773, LOC100506767, CRHBP, MDGA1, GNGT2, RUBCN, LOC100505978, MTUS2, ELL3,
ABI3, TCL1A, CEP85L, TRAV36DV7, CCDC24, OOSP2, GFOD2, CAB39L, SMPD3, AGBL3, RALGPS2, LOC338758, ADORA2A, FAM76A, LOC100506379, LOC100505545, PPP2R3B, RNF8, GRAP, IGKV1D-8, POU2AF1, MS4A12, LINC00307, NFATC2, PHF14,
LOC100652972, KATNAL2, LOC100506496, CRIP3, AUTS2, NEU3, NFKBID, METAP2, UTY, LOC100288432, CCDC7, NIBAN3, SIPA1L3, LOC100506762, GNAO1-AS1, SERHL2, TNNI1, CNR2, LOC100507047, TMED8, NOL4, KIAA0040, APAF1, DTX1, WDFY4,
PTPN18, EVC2, MTMR8, SPATA1, LIPE, FLNB-AS1
